Gene list: TG(20:5(5Z,8Z,11Z,14Z,17Z)/20:2n6/22:6(4Z,7Z,10Z,13Z,16Z,19Z))
Species: Homo sapiens
Database: Harmonizome dataset HMDB Metabolites of Enzymes
Link: http://www.hmdb.ca/metabolites/HMDB55755
Set type: metabolite
Association: protein-metabolite associations by manual literature curation
Measurement: association by literature curation

Genes (34):
APOE PNLIP MOGAT1 CETP MTTP LPL SLC27A1 CPT1B APOA4 PLB1 APOB PNLIPRP1 CEL MGLL DGAT1 MOGAT2 CPT1A LIPE LIPG LIPA CPT2 MOGAT3 APOC3 LIPC APOA5
PNPLA3 P4HB LIPF CES1 APOA1 PNPLA4 CD36 PNLIPRP2 DGAT2
